Organism: Homo sapiens
Source: Harmonizome dataset Reactome Pathways 2024
Set type: pathway
Association: protein-pathway associations from curated pathways
Measurement: association by literature curation

Genes (14):
CSRP1, MT1A, MT1B, MT1E, MT1F, MT1G, MT1H, MT1M, MT1X, MT2A, MT3, MT4, MTF1, SNCB

Gene set: Response to metal ions
Link: https://reactome.org/PathwayBrowser/#/R-HSA-5660526
